# T cell, Peripheral blood, Ovarian Cancer

Organism: Homo sapiens
Source: CellMarker 2.0
Tissue: Peripheral blood
Condition: Ovarian Cancer

Marker genes (2):
- IL7R (interleukin 7 receptor): reported as CD127; experiment (PMID 30713791)
- CD28 (CD28 molecule): experiment (PMID 30713791)

Cell Ontology: CL:0000084
Papers: Immune profiling and identification of prognostic immune-related risk factors in human ovarian cancer. Oncoimmunology 2019 (PMID 30713791)
